# adult mushroom body gamma-lobe

Organism: Drosophila melanogaster
Source: Alliance of Genome Resources curated wild-type expression

Subregion of the adult mushroom body medial lobe (Ito et al., 2014). It is composed of the axons of gamma Kenyon cells (Ito et al., 2014).

Genes expressed here (22):
- scrib (scribble): (adult stage, in situ reporter) PMID:27263975; (adult stage, immunohistochemistry) PMID:27263975
- Slob (Slowpoke binding protein): (adult stage, in situ reporter) PMID:24133277; (third instar larval stage, in situ reporter) PMID:24133277
- Tdc2 (Tyrosine decarboxylase 2): (adult stage, in situ reporter) PMID:21206762; (adult stage, in situ reporter) PMID:23103875
- dpr10 (defective proboscis extension response 10): (adult stage, in situ reporter) PMID:26687361
- EcR (Ecdysone receptor): (pupal stage, immunohistochemistry) PMID:12818174
- for (foraging): (adult stage, immunohistochemistry) PMID:17640898
- rsh (radish): (adult stage, immunohistochemistry) PMID:17088531
- orb2 (orb2): (adult stage, in situ reporter) PMID:23083740
- trio (trio): (adult stage, immunohistochemistry) PMID:24349558
- Nrg (Neuroglian): (adult stage, immunohistochemistry) PMID:21389050
- ple (pale): (adult stage, in situ reporter) PMID:24239353; (adult stage, in situ reporter) PMID:18205208
- Tab2 (TAK1-associated binding protein 2): (pupal stage P7, in situ reporter) PMID:10454375; (prepupal stage P3, in situ reporter) PMID:12818174; 16 more
- dlg1 (discs large 1): (adult stage, immunohistochemistry) PMID:18501681
- hec (hector): (adult stage, in situ reporter) PMID:22140564
- nemy (no extended memory): (adult stage, in situ reporter) PMID:19064935
- Mef2 (Myocyte enhancer factor 2): (adult stage, in situ reporter) PMID:24239353; (adult stage, in situ reporter) PMID:19646879; 1 more
- Nmdar1 (NMDA receptor 1): (adult stage A1, immunohistochemistry) PMID:20370889; (day 10 of adulthood, immunohistochemistry) PMID:20370889
- DAAM (Dishevelled Associated Activator of Morphogenesis): (third instar - uncleared gut stage, immunohistochemistry) PMID:26180192; (third instar - partially cleared gut stage, immunohistochemistry) PMID:26180192; 23 more
- fru (fruitless): (adult stage, in situ reporter) PMID:22140564; (adult stage, in situ reporter) PMID:20702697
- Fas2 (Fasciclin 2): (pupal stage P5, immunohistochemistry) PMID:12818174; (pupal stage P5(ii), immunohistochemistry) PMID:12818174; 10 more
- ey (eyeless): (adult stage, in situ reporter) PMID:19646879; (adult stage, in situ reporter) PMID:20702697; 2 more
- ChAT (Choline acetyltransferase): (adult stage, in situ reporter) PMID:18205208; (adult stage, in situ reporter) PMID:20702697

Further genes annotated to more specific terms (5):
CG17646, DAT, Oamb, IP3K2, amn

Identifier: FBbt:00013695
Synonyms: gamma L; gamma-lobe of adult mushroom body
Parent terms: is a synaptic neuropil subdomain; is a mushroom body neuropil subdivision; part of medial lobe of adult mushroom body
Child terms with annotated genes: mushroom body gamma lobe slice (6)
